# meiotic recombination: decreased

Organism: Saccharomyces cerevisiae S288C
Source: Saccharomyces Genome Database phenotype annotations

The exchange of genetic material between non-sister chromatids in a pair of homologous chromosomes during meiosis.

Genes whose perturbation gives this phenotype (35):
- PSY2 (Psy2p): null, classical genetics PMID:20951350
- RAD52 (recombinase RAD52): null, homozygous diploid, non-allelic or ectopic recombination is decreased relative to wt PMID:23646187
- MPS2 (Mps2p): repressible, homozygous diploid, 2 hr delay in homolog pairing and an ~ 10-fold reduction in the gene conversion rate at the ARG4 and PMID:32967926
- MSH4 (MutS family protein MSH4): null, homozygous diploid, levels of reciprocal recombination reduced to 0.3 - 0.6 that of wt; increased homolog nondisjunction PMID:8001134; null, classical genetics PMID:18615017; null, homozygous diploid, decrease in spore viability is less severe at 33 deg C PMID:19816584
- ZIP2 (Zip2p): null, homozygous diploid PMID:9590170; null, homozygous diploid PMID:19816584
- SAE3 (Sae3p): unspecified, homozygous diploid, persistent hyper-resected double strand breaks; arrest in pachytene of meiotic prophase PMID:9215889
- MEK1 (serine/threonine protein kinase MEK1): null, homozygous diploid PMID:1752435
- CSM2 (Csm2p): null, classical genetics, Arg+ prototroph formation by return-to-growth assay PMID:23575680
- HED1 (Hed1p): null, homozygous diploid PMID:24367271
- SKI8 (SKI complex subunit WD repeat protein SKI8): null, classical genetics PMID:9258672; null, homozygous diploid PMID:14992724
- HFM1 (DNA helicase): null, homozygous diploid PMID:19816584; reduction of function, homozygous diploid, significantly reduced crossover frequency and accumulation of unresolved recombination intermediates PMID:41851108
- CBC2 (nuclear cap-binding protein subunit CBC2): unspecified, homozygous diploid, delayed and lower overall recombination; delayed and extended pachytene PMID:9215889
- PPH3 (phosphoprotein phosphatase PP4 catalytic subunit PPH3): null, classical genetics PMID:20951350
- REC107 (Rec107p): null, classical genetics PMID:16814718
- BDF1 (chromatin-binding protein BDF1): null, homozygous diploid, minor defect in meiotic recombination with a twofold decrease in crossover events PMID:7791775
- DMC1 (recombinase DMC1): null, homozygous diploid, mature recombinants; 10% PMID:1581960
- RED1 (Red1p): null, homozygous diploid PMID:2249756
- SMC3 (cohesin subunit SMC3): conditional, homozygous diploid, permissive temperature (30°C) PMID:10412984
- CST9 (SUMO ligase CST9): null, homozygous diploid PMID:19816584
- SRS2 (DNA helicase SRS2): overexpression, homozygous diploid PMID:23770697
- HOP1 (Hop1p): null, homozygous diploid PMID:2653960; reduction of function, homozygous diploid, reduced overall double-strand break (DSB) formation, and differentially reduces DSBs at nucleosome-r PMID:38332377
- IME2 (protein kinase IME2): unspecified, homozygous diploid PMID:2664470
- SPO22 (Spo22p): null, classical genetics, decreased crossover formation; negative crossover interference PMID:16740482
- REC8 (Rec8p): null, homozygous diploid PMID:10412984
- MEI4 (Mei4p): reduction of function, homozygous diploid PMID:2693205
- SHU1 (Shu1p): null, classical genetics, Arg+ prototroph formation by return-to-growth assay PMID:23575680
- SHU2 (Shu2p): null, classical genetics, Arg+ prototroph formation by return-to-growth assay PMID:23575680
- PDS5 (sister chromatid cohesion factor PDS5): repressible, homozygous diploid, meiotic prophase, double-strand break formation reduced from ~6.5% in wt to 2.98% in the analog sensitive mutant; cros PMID:35102525
- RMR1 (Rmr1p): null, homozygous diploid PMID:18069899
- SPO11 (DNA topoisomerase (ATP-hydrolyzing)): unspecified, homozygous diploid, permissive temperature (25°C), Note that the temperature sensitivity was determined not to be a direct effect of the spo11-1 mutati PMID:3891509; reduction of function, homozygous diploid, mutant Spo11p shows decreased interaction with Ski8p PMID:14992724; conditional, classical genetics, elevated temperature (35°C) PMID:16816949; 1 more
- PSY3 (Psy3p): null, classical genetics, Arg+ prototroph formation by return-to-growth assay PMID:23575680
- ZIP1 (Zip1p): null, homozygous diploid PMID:19816584; null, homozygous diploid, non-allelic or ectopic recombination is decreased relative to wt PMID:23646187
- RIM4 (Rim4p): null, homozygous diploid, examination of gene conversion between ade2-1 and ade2-R8 alleles indicates that commitment to recom PMID:11713679
- CSM4 (Csm4p): null, homozygous diploid, 2 hr delay in homolog pairing and an ~ 10-fold reduction in the gene conversion rate at the ARG4 and PMID:32967926
- MSH5 (MutS family protein MSH5): reduction of function, homozygous diploid PMID:7622037; null, homozygous diploid, decrease in spore viability is less severe at 33 deg C PMID:19816584

Child terms with annotated genes: meiotic recombination: decreased (1-NA-PP1) (1)
